glucuronate-2-sulfatase activity
Bos taurus, Gene Ontology annotations

Catalysis of the hydrolysis of the 2-sulfate groups of the 2-O-sulfo-D-glucuronate residues of chondroitin sulfate, heparin and heparitin sulfate.

Identifier: GO:0015024
Synonyms: glucuronate-2-sulphatase activity
Parent terms: is a sulfuric ester hydrolase activity
Aspect: molecular function
Evidence codes: IBA biological aspect of ancestor; IEA electronic annotation; ISS sequence or structural similarity

Genes annotated directly (1):
- ARSK (arylsulfatase family member K): enables, IEA; ISS; IBA
